UTP18 (Saccharomyces cerevisiae): relations recorded in curated interaction databases

UTP18 interacts with BMS1 (IntAct) [PMID 16429126]; CCT5 (IntAct) [PMID 19536198]; COQ9 (BioGRID) [PMID 28539364]; DIA4 (IntAct/BioGRID) [PMID 11805826, 16429126]; ELP3 (IntAct/BioGRID) [PMID 16554755]; EMG1 (IntAct) [PMID 16429126]; ESF1 (IntAct) [PMID 16429126, 29054886]; FAF1 (IntAct/BioGRID) [PMID 16762320]; GBP2 (IntAct) [PMID 16429126]; IMP3 (IntAct) [PMID 16429126, 29054886]; IMP4 (IntAct) [PMID 16429126]; KRI1 (IntAct) [PMID 16429126]; KRR1 (IntAct) [PMID 16429126, 29054886]; LTV1 (IntAct) [PMID 16429126]; MRX5 (IntAct) [PMID 16554755]; NOB1 (IntAct) [PMID 16429126]; NOC4 (IntAct/BioGRID) [PMID 16429126, 22431976, 29361028]; NOP14 (IntAct) [PMID 16429126, 29054886]; NOP56 (IntAct/BioGRID) [PMID 11805837, 16429126]; NOP58 (IntAct/BioGRID) [PMID 16429126, 21558325]; NOP9 (BioGRID) [PMID 17956976]; PEX5 (BioGRID) [PMID 24823796]; PNO1 (IntAct/BioGRID) [PMID 11805837, 16429126]; PWP2 (IntAct/BioGRID) [PMID 11805826, 11805837, 12150911, 14759368, 15231838, 16429126 and 5 more]; RCL1 (IntAct) [PMID 16429126].
UTP18 interacts with RNR4 (IntAct) [PMID 11805837]; RPL27A (IntAct) [PMID 16429126]; RPL30 (IntAct) [PMID 16429126]; RPL36A (IntAct) [PMID 16429126]; RPS13 (IntAct) [PMID 16429126]; RPS17A (IntAct) [PMID 16429126]; RPS17B (IntAct) [PMID 16429126]; RPS3 (IntAct) [PMID 16429126]; RPS5 (IntAct) [PMID 16429126]; RRP12 (IntAct) [PMID 16429126]; RRP36 (IntAct) [PMID 29054886]; RRP9 (IntAct) [PMID 16429126]; SRP54 (BioGRID) [PMID 21765803]; SSA1 (IntAct) [PMID 19536198]; SSA2 (IntAct) [PMID 16429126]; TIF1 (IntAct) [PMID 16429126]; TOM1 (BioGRID) [PMID 27552055]; TSR1 (IntAct) [PMID 16429126]; UTP11 (IntAct/BioGRID) [PMID 11805837]; UTP15 (IntAct/BioGRID) [PMID 11805826, 12150911, 16429126]; UTP20 (IntAct) [PMID 16429126]; UTP4 (IntAct/BioGRID) [PMID 11805826, 12150911, 16429126, 18467557, 22431976]; UTP6 (IntAct/BioGRID) [PMID 11805826, 11805837, 12150911, 14759368, 16429126, 16554755 and 4 more].
UTP18 is in a complex with PWP2 (IntAct) [PMID 14681455, 27354316, 27980088]; UTP6 (IntAct) [PMID 14681455, 27354316, 27980088].